osteoporosis
Homo sapiens, Harmonizome dataset HPO Gene-Disease Associations

Reduction of bone mass without alteration in the composition of bone, leading to fractures. Primary osteoporosis can be of two major types: postmenopausal osteoporosis (OSTEOPOROSIS, POSTMENOPAUSAL) and age-related or senile osteoporosis. (Experimental Factor Ontology, EFO_0003882)

Link: http://compbio.charite.de/hpoweb/showterm?id=HP:0000939
Set type: phenotype
Association: gene-phenotype associations by mapping disease genes to disease phenotypes
Measurement: association by data aggregation

Genes (78):
- ABCC9 (ATP binding cassette subfamily C member 9)
- AIP (AHR interacting HSP90 co-chaperone)
- ANTXR2 (ANTXR cell adhesion molecule 2)
- ATP7A (ATPase copper transporting alpha)
- ATP7B (ATPase copper transporting beta)
- B3GALT6 (beta-1,3-galactosyltransferase 6)
- B3GAT3 (beta-1,3-glucuronyltransferase 3)
- BANF1 (barrier to autointegration nuclear assembly factor 1)
- BMP1 (bone morphogenetic protein 1)
- CANT1 (calcium activated nucleotidase 1)
- CAVIN1 (caveolae associated protein 1)
- CBS (cystathionine beta-synthase)
- CCN6 (cellular communication network factor 6)
- COL1A1 (collagen type I alpha 1 chain)
- COL1A2 (collagen type I alpha 2 chain)
- CTC1 (CST telomere replication complex component 1)
- CYP27A1 (cytochrome P450 family 27 subfamily A member 1)
- DKC1 (dyskerin pseudouridine synthase 1)
- DUSP6 (dual specificity phosphatase 6)
- EIF2AK3 (eukaryotic translation initiation factor 2 alpha kinase 3)
- ERCC6 (ERCC excision repair 6, chromatin remodeling factor)
- FGF17 (fibroblast growth factor 17)
- FLRT3 (fibronectin leucine rich transmembrane protein 3)
- FSHR (follicle stimulating hormone receptor)
- G6PC1 (glucose-6-phosphatase catalytic subunit 1)
- GALNS (galactosamine (N-acetyl)-6-sulfatase)
- GK (glycerol kinase)
- GLB1 (galactosidase beta 1)
- GNAS (GNAS complex locus)
- GORAB (golgin, RAB6 interacting)
- HFE (homeostatic iron regulator)
- HPGD (15-hydroxyprostaglandin dehydrogenase)
- HSD17B4 (hydroxysteroid 17-beta dehydrogenase 4)
- HSPG2 (heparan sulfate proteoglycan 2)
- IFT122 (intraflagellar transport 122)
- IL17RD (interleukin 17 receptor D)
- LIFR (LIF receptor subunit alpha)
- LMNA (lamin A/C)
- LRP5 (LDL receptor related protein 5)
- MALT1 (MALT1 paracaspase)
- MMP2 (matrix metallopeptidase 2)
- NDN (necdin, MAGE family member)
- NHERF1 (NHERF family PDZ scaffold protein 1)
- NOP10 (NOP10 ribonucleoprotein)
- NOTCH2 (notch receptor 2)
- PCCA (propionyl-CoA carboxylase subunit alpha)
- PCCB (propionyl-CoA carboxylase subunit beta)
- PDE11A (phosphodiesterase 11A)
- PEX12 (peroxisomal biogenesis factor 12)
- PLOD1 (procollagen-lysine,2-oxoglutarate 5-dioxygenase 1)
- PLS3 (plastin 3)
- POF1B (POF1B actin binding protein)
- POLD1 (DNA polymerase delta 1, catalytic subunit)
- PRKACA (protein kinase cAMP-activated catalytic subunit alpha)
- PRKAR1A (protein kinase cAMP-dependent type I regulatory subunit alpha)
- RAB3GAP1 (RAB3 GTPase activating protein catalytic subunit 1)
- RECQL4 (RecQ like helicase 4)
- RIN2 (Ras and Rab interactor 2)
- RUNX2 (RUNX family transcription factor 2)
- SC5D (sterol-C5-desaturase)
- SLC34A1 (solute carrier family 34 member 1)
- SLC37A4 (solute carrier family 37 member 4)
- SLC7A7 (solute carrier family 7 member 7)
- SMAD3 (SMAD family member 3)
- SMPD1 (sphingomyelin phosphodiesterase 1)
- SMS (spermine synthase)
- SNRPN (small nuclear ribonucleoprotein polypeptide N)
- SP7 (Sp7 transcription factor)
- TERC (telomerase RNA component)
- TGFBR2 (transforming growth factor beta receptor 2)
- TINF2 (TERF1 interacting nuclear factor 2)
- TMEM165 (transmembrane protein 165)
- TNFRSF11B (TNF receptor superfamily member 11b)
- TRMT10A (tRNA methyltransferase 10A)
- VDR (vitamin D receptor)
- VPS53 (VPS53 subunit of GARP complex)
- WRN (WRN RecQ like helicase)
- ZBTB20 (zinc finger and BTB domain containing 20)
